Organism: Homo sapiens
Source: Enrichr library Orphanet Augmented 2021
Set type: genes associated with a disease
Resource: http://www.orphadata.org/

Genes (101):
TAB1 PRRC2B FXR2 SCAF1 MAP4 DLG4 PLXNA1 PIP4K2B FBXL19 TMEM94 SUPT5H IFT140 NCDN AP2A2 FGD1 ACTR1A MAST2 SCRIB ZNF358 FAM219A TAOK2 SMG6 GPSM1 AP2A1 STK25
CPSF1 INTS1 IPO13 FAM171A2 CIZ1 MEGF8 SPTAN1 PRKCSH RNF40 TNPO2 HDLBP PRRC2A PACS2 NEURL4 ADGRB2 UBQLN4 PTOV1 B4GAT1 TAF6 BTBD2 DYNC1H1 SREBF2 NFE2L1 PPP2R5D AP2M1
PPP2R1A LZTS2 LZTR1 TBC1D9B NRSN2 PCBP4 GDI1 MAPK8IP1 ZC3H7B ANKRD13B MLLT1 GIT1 SBF1 PIP5K1C EVI5L ABL1 KIF3C NUMA1 LLGL1 AP3D1 NCKIPSD ATP13A2 GTF3C1 TMEM184B MPRIP
EXOC7 RAB11FIP3 BRSK1 DCTN1 UBA1 CTIF MAP3K10 RABL6 SMG5 KLC2 GBF1 ANKRD52 PKD1 CUL7 CALM3 USP22 NOMO1 USP11 ATN1 EHMT2 MINK1 USP5 ADD1 CLSTN1 NLGN2
CLIP3

Gene set: Perry syndrome ORPHA:178509
